Organism: Homo sapiens
Source: Harmonizome dataset Pathway Commons Protein-Protein Interactions
Set type: interacting protein
Association: protein-protein associations from low-throughput or high-throughput protein-protein interaction data
Measurement: association by data aggregation

Genes (404):
AAK1, ABL1, ABL2, ACOX3, ACTB, ACTN4, ACVR1, ACVR1B, ACVR2B, ADAM28, ADCK1, ADK, AFF4, AGTR1, AHRR, AKT1, AKT2, AKT3, ALDOA, ALK, ALPK3, ANAPC5, ANAPC7, ANP32A, ANXA2,
AP2A1, AP2B1, AP2M1, ARAF, ARHGAP9, ARHGEF1, ASB2, ASS1, ATAD3B, ATF2, ATP5F1A, ATP5F1B, ATP5F1C, AURKA, AURKB, AZI2, BCAR1, BCR, BMP2K, BMPR1A, BRAF, BRCA1, BRD3, BRD4, BTK,
BTRC, C2CD5, CAD, CALM1, CAMK2A, CAMK2B, CAMK2D, CAMK2G, CAMKK2, CBL, CCNH, CCR2, CCR5, CDK1, CDK12, CDK13, CDK2, CDK5, CDK7, CDK9, CDKN1B, CENPF, CISH, CLK1, COQ8A,
CRKL, CRLF2, CSF2, CSF2RA, CSF2RB, CSF3R, CSK, CSNK1A1, CSNK1D, CSNK1E, CSNK1G3, CSNK2A1, CSNK2A2, CSNK2B, CTLA4, CUL1, CXCR4, DAPP1, DCK, DCTPP1, DDR1, DGKZ, DNAJA3, DOK1, DOK2,
DTX3L, DYRK1A, EDN1, EDNRA, EGFR, EIF2AK1, EIF2AK4, EIF3J, EIF4B, ELP2, EPHA1, EPHB1, EPHB2, EPHB3, EPHB4, EPO, EPOR, ERBB2, ERBB3, EZH2, FER, FES, FGFR1, FKBP1A, FN3K,
FRYL, FYN, G3BP1, GAB1, GAB2, GAK, GAPVD1, GFPT1, GH1, GH2, GHR, GRAMD1A, GRAP, GRB10, GRB2, GSK3A, GSK3B, GTF2I, H3-4, H3C15, H3C2, HCK, HES1, HES5, HIPK1,
HNRNPU, HRAS, HRNR, HSP90AA1, HSP90AB1, HSPA8, HTR2A, IFNG, IFNGR1, IFNGR2, IGF1R, IKBKG, IL12RB2, IL1B, IL23R, IL2RB, IL2RG, IL3, IL3RA, IL4, IL4R, IL5, IL5RA, IL6ST, INPPL1,
INSL6, INSR, IRF7, IRS1, IRS2, IRS4, ITK, ITPR3, JAK1, JAK3, KIT, KITLG, KRAS, KRT18, KRT74, LCK, LEP, LEPR, LIMK1, LIMK2, LMNB1, LSM14A, LYN, MAP2K1, MAP2K2,
MAP2K4, MAP2K7, MAP3K1, MAP3K11, MAP3K2, MAP3K3, MAP3K4, MAP3K5, MAP4K2, MAP4K5, MAPK1, MAPK10, MAPK11, MAPK12, MAPK13, MAPK14, MAPK15, MAPK3, MAPK6, MAPK8, MAPK8IP3, MAPK9, MARK1, MARK2, MARK3,
MARK4, MDK, MELK, MEP1B, MLLT1, MNAT1, MPL, MST1R, MTIF2, MTOR, MYLK, NCK1, NCK2, NEK11, NEK9, NFATC2, NFATC3, NFKB1, NFKB2, NFKBIA, NLK, NOS2, NOS3, NPM1, NQO2,
NRAS, NRF1, NRG1, NTRK1, OSMR, PAK1, PAK4, PDE4A, PDGFA, PDGFB, PDGFRA, PDGFRB, PDHA1, PDK1, PDLIM5, PDPK1, PDX1, PIK3CA, PIK3CB, PIK3CG, PIK3R1, PIK3R2, PIK3R6, PIP4K2C, PKD1,
PKM, PKMYT1, PKN1, PKN3, PLCB2, PLCG1, PLCG2, PLEKHA1, PLEKHA2, PLK4, PPIA, PPP1CC, PPP2CA, PPP2R1B, PPP2R5A, PPP2R5E, PPP3CB, PRKAA1, PRKAB1, PRKAB2, PRKACA, PRKACB, PRKACG, PRKCA, PRKCB,
PRKCD, PRKCG, PRKCQ, PRKD2, PRKDC, PRL, PRLR, PRMT5, PTAFR, PTK2, PTK2B, PTPA, PTPN1, PTPN11, PTPN12, PTPN18, PTPN6, PTPRC, PTPRJ, PTPRK, PXN, RAB35, RAD17, RAF1, RAP1A,
RASGRP2, RBMX, RBX1, RELA, RELB, RIPK2, RPS6KA1, RPS6KA2, RPS6KA3, SACK1A, SEC16A, SH2B1, SH2B2, SH2B3, SH3GL3, SHC1, SIK2, SIK3, SIRPA, SKP1, SKP2, SLK, SMC6, SOCS1, SOCS2,
SOCS3, SOCS4, SOCS5, SOCS6, SOCS7, SOS1, SPEG, SPHK1, SRC, SRRM2, SSB, STAM, STAM2, STAP2, STAT1, STAT2, STAT3, STAT4, STAT5A, STAT5B, STAT6, STK16, SYK, TANK, TAOK1,
TAOK3, TBK1, TBKBP1, TEC, TESK2, TGFBR1, TMEM94, TMX1, TNFRSF14, TNFRSF1A, TNIK, TNK1, TNK2, TRAF6, TSHR, TTN, TUB, TUBA1B, TYK2, UBASH3A, UBASH3B, UBC, ULK3, VAV1, VAV2,
VCP, VHL, WEE1, YES1

Set: JAK2
Janus kinase 2. This gene product is a protein tyrosine kinase involved in a specific subset of cytokine receptor signaling pathways. It has been found to be constituitively associated with the prolactin receptor and is required for responses to gamma interferon. Mice that do not express an active protein for this gene exhibit embryonic lethality associated with the absence of definitive erythropoiesis. [provided by RefSeq, Jul 2008] (NCBI Entrez Gene Database, 3717)
Link: http://www.ncbi.nlm.nih.gov/gene/3717
